Organism: Homo sapiens
Source: Harmonizome dataset PFOCR Pathway Figure Associations 2024
Set type: pathway
Association: protein-pathway associations extracted from figures in published literature
Measurement: association by literature curation

Genes (7):
- CDC42 (cell division cycle 42)
- FES (FES proto-oncogene, tyrosine kinase)
- FOXO1 (forkhead box O1)
- GSK3B (glycogen synthase kinase 3 beta)
- SGK3 (serum/glucocorticoid regulated kinase family member 3)
- TSC1 (TSC complex subunit 1)
- TSC2 (TSC complex subunit 2)

Gene set: PMC3169508__F2
An indirect interaction between the Axon Guidance and Insulin Signaling pathways in the network for the comparison between HF and LF diet at t = 0 (Pathway Figure Optical Character Recognition, )
Study: PMC3169508
Link: https://pfocr.wikipathways.org/figures/PMC3169508__F2.html
